X-linked thrombophilia due to factor IX defect
Xenopus tropicalis, Alliance of Genome Resources disease annotations

A thrombophilia characterized by normal levels of F9 antigen, but very high levels of F9 activity that has material basis in hemizygous gain of function mutation in F9 on chromosome Xq27.1.

Identifier: DOID:0111899
Synonyms: THPH8; THROMBOPHILIA, X-LINKED, DUE TO FACTOR 9 DEFECT
Parent terms: is a X-linked monogenic disease; is a thrombophilia
Evidence codes: IEA electronic annotation

Associated genes (1):
- f9 (coagulation factor 9): implicated via orthology, IEA based on F9 (Hsa)
